Organism: Caenorhabditis elegans
Source: WormBase anatomy annotations

Genes expressed here (7):
- die-1 (C2H2-type domain-containing protein): WBPaper00040986
- egl-18 (Putative transcription factor egl-18): WBPaper00004833
- elt-6 (Transcription factor elt-6): WBPaper00004833
- hcp-3 (Histone H3-like centromeric protein hcp-3): uncertain, WBPaper00005281
- myrf-2 (Myelin regulatory factor homolog 2, N-terminal): WBPaper00040986
- nhr-2 (Nuclear hormone receptor family member nhr-2): uncertain, WBPaper00002779
- sup-37 (C2H2-type domain-containing protein): WBPaper00040986

Structure: ABalapappa
embryonic cell
Identifier: WBbt:0005863
Parent terms: is a embryonic cell
